# MED12

Organism: Homo sapiens
Source: Harmonizome dataset Pathway Commons Protein-Protein Interactions
Set type: interacting protein
Association: protein-protein associations from low-throughput or high-throughput protein-protein interaction data
Measurement: association by data aggregation

mediator complex subunit 12. The initiation of transcription is controlled in part by a large protein assembly known as the preinitiation complex. A component of this preinitiation complex is a 1.2 MDa protein aggregate called Mediator. This Mediator component binds with a CDK8 subcomplex which contains the protein encoded by this gene, mediator complex subunit 12 (MED12), along with MED13, CDK8 kinase, and cyclin C. The CDK8 subcomplex modulates Mediator-polymerase II interactions and thereby regulates transcription initiation and reinitation rates. The MED12 protein is essential for activating CDK8 kinase. Defects in this gene cause X-linked Opitz-Kaveggia syndrome, also known as FG syndrome, and Lujan-Fryns syndrome. [provided by RefSeq, Aug 2009] (NCBI Entrez Gene Database, 9968)

Genes (960):
ABCF1, ABCF3, ACAD11, ACAD8, ACIN1, ACSL1, ACSL3, ACSL4, ACTB, ACTL6A, ACTN1, ACTN3, ACTR1A, ACTR2, ACTR3, ADNP, AFF1, AFF4, AFG2A, AFG3L2, AGPS, AHCTF1, AHNAK, AIFM1, AKAP8,
AKAP8L, AKAP9, ALDH3A2, ANAPC1, ANAPC2, ANAPC5, ANAPC7, ANKFY1, ANLN, ANXA11, ANXA7, AP1B1, AP2A1, APLP1, APLP2, APMAP, APOD, APP, ARCN1, ARFGEF1, ARFGEF2, ARFIP1, ARGLU1, ARHGEF1, ARHGEF2,
ARID1A, ARL8B, ARPC2, ASB2, ATAD3A, ATAD3B, ATG2A, ATP1A1, ATP1B3, ATP2A2, ATP2B4, ATP5F1A, ATP5F1B, ATP5F1C, ATP5PB, ATP5PO, ATR, AUP1, AURKB, AZGP1, B3GNT1, BAG2, BAZ1A, BCAP31, BCAS2,
BCLAF1, BICD1, BID, BMI1, BRD2, BRD4, BRD7, BRD8, BTAF1, BUB1, BUB1B, BUB3, BZW1, CAD, CANX, CAPG, CAPRIN1, CAPZA1, CARD10, CCAR1, CCDC106, CCNB1, CCNC, CCNT1, CCNT2,
CCT2, CCT3, CCT4, CCT5, CCT6A, CCT7, CCT8, CDC16, CDC20, CDC23, CDC27, CDC5L, CDC73, CDK11B, CDK19, CDK8, CDK9, CDKN2AIP, CERS1, CFTR, CGN, CHD1L, CHD8, CHD9, CHEK1,
CHERP, CHM, CIP2A, CKAP5, CLASP1, CLASP2, CLCC1, CLCF1, CLINT1, CLPB, CLPTM1, CLPX, CLU, CMSS1, CNN1, CNOT1, CNOT10, CNOT12, CNOT3, COMT, COPA, COPB1, COPB2, COPG1, COPG2,
COPS5, CPSF2, CPSF3, CPSF6, CPSF7, CPT1A, CSE1L, CSTF1, CSTF3, CTNNA1, CTNNB1, CTNND1, CTTN, CUL1, CWC15, CWC27, CYB5R3, CYP51A1, DCD, DCTN2, DDB1, DDOST, DDX17, DDX19A, DDX19B,
DDX20, DDX21, DDX31, DDX39A, DDX39B, DDX3X, DDX41, DDX42, DDX47, DDX5, DDX50, DDX52, DDX6, DEPDC7, DHCR7, DHRS7, DHRS7B, DIAPH1, DICER1, DIDO1, DIMT1, DLGAP4, DMAP1, DNAJA1, DNAJA2,
DNAJB12, DNALI1, DNM1L, DNM2, DNTTIP1, DOCK5, DOCK8, DPM1, DRG1, DSP, DTYMK, DYNC1H1, DYNC1I2, DYNC1LI1, DYNC1LI2, EAF1, EAF2, ECT2, EDC4, EEF1A1, EEF1A2, EFTUD2, EHD1, EHD4, EHMT1,
EHMT2, EIF2B4, EIF2D, EIF2S3, EIF3B, EIF3G, EIF3I, EIF4A1, EIF4A2, EIF4A3, EIF4G2, EIF5B, ELAVL1, ELF2, ELL, ELL2, ELL3, ELP1, EMD, ENAH, EP300, EPAS1, EPB41L3, EPB41L5, EPHX1,
EPPK1, EPS8L2, ERAL1, ERC1, ERCC1, ERCC6L, ESR1, ESR2, ESYT1, ESYT2, ETF1, ETV6, EWSR1, EXOC2, EXOC4, EXOC5, EXOC7, EXOSC10, FAF1, FAF2, FAM120A, FANCD2, FANCI, FAR1, FASN,
FBL, FBXW7, FDFT1, FEN1, FERMT1, FHOD1, FIP1L1, FLG, FLNB, FLNC, FMR1, FTSJ3, FUS, GAPDH, GATAD2A, GCN1, GDPD1, GEMIN4, GEMIN6, GFAP, GIGYF1, GLI3, GLUD1, GMPS, GNAS,
GNB3, GNL2, GNL3, GNPAT, GOLGA2, GOLGA3, GOLGA4, GOLGB1, GPAT4, GPN3, GPS2, GSDME, GSN, GSPT1, GTF2I, GTF3C1, GTF3C2, GTF3C4, GTF3C5, GTPBP1, GTPBP4, GULP1, H1-2, HACD3, HADHA,
HAUS7, HAX1, HBS1L, HCFC1, HCFC2, HDAC1, HDAC2, HDAC6, HDLBP, HEATR1, HEATR4, HECTD1, HECW2, HELLS, HERC2, HIC2, HIF1A, HIP1R, HIRA, HLA-C, HLTF, HM13, HNRNPA2B1, HNRNPC, HNRNPF,
HNRNPH1, HNRNPK, HNRNPM, HNRNPU, HP1BP3, HR, HSD17B12, HSP90AA1, HSP90AB1, HSP90B1, HSPA12A, HSPA1B, HSPA1L, HSPA5, HSPA6, HSPA8, HSPA9, HSPB1, HSPD1, HTATSF1, HUWE1, ILF2, INTS1, INTS3, INTS6,
INTS8, IPO4, IPO5, IPO7, IPO8, IPO9, IQGAP1, ITPK1, KANSL1, KANSL3, KAT2A, KAT5, KATNAL2, KDM1A, KHDRBS1, KIF11, KIF21A, KIF2C, KIF4A, KLHDC2, KNL1, KPNA2, KPNA4, KPNB1, KRI1,
LAD1, LARP1, LAS1L, LENG9, LETM1, LIMS1, LMAN2, LMBR1, LMNA, LMO7, LONP1, LPCAT1, LRPPRC, LRRC1, LRRC40, LRRC59, LRWD1, LUC7L3, LYAR, LYST, MACF1, MAD1L1, MAGEE2, MAP2K4, MAP2K7,
MAP7, MARK2, MATR3, MDN1, MED1, MED10, MED11, MED12L, MED13, MED13L, MED14, MED15, MED16, MED17, MED18, MED19, MED20, MED21, MED22, MED23, MED24, MED25, MED26, MED27, MED28,
MED29, MED30, MED31, MED4, MED6, MED7, MED8, MED9, MELK, MIDEAS, MOGS, MON2, MPP2, MRE11, MRPL44, MRPL45, MRPS15, MRPS2, MRPS21, MRPS22, MRPS27, MRPS31, MRPS5, MRPS9, MSH2,
MSH6, MTA2, MTA3, MTDH, MTREX, MTX1, MVP, MYBBP1A, MYC, MYH9, MYL6, MYLK2, MYO15B, MYO1C, MYO3B, NACC1, NANOG, NAT10, NBN, NBPF8, NCAPD2, NCAPH, NCBP1, NCLN, NCOA3,
NCOR1, NDC80, NDUFS2, NDUFS3, NELFB, NF1, NFKB2, NIBAN2, NIPBL, NIPSNAP1, NLRX1, NOC4L, NOL8, NOLC1, NOMO1, NONO, NOP56, NOP58, NPM1, NRG1, NRIP1, NSDHL, NSF, NSUN5, NUDC,
NUDT21, NUF2, NUMA1, NUP107, NUP155, NUP205, NUP210, NUP93, ORC2, ORC3, OSBPL8, OXSR1, P3H1, P4HB, PABPC1L, PABPC3, PABPC5, PAK4, PARP1, PARVA, PARVB, PBRM1, PCBP1, PCBP2, PCNT,
PDLIM7, PELO, PELP1, PES1, PFKM, PFKP, PGAM5, PGRMC1, PGRMC2, PHGDH, PICALM, PIK3R4, PIKFYVE, PIP, PKN2, PKP3, PLEC, PLK1, PLRG1, PNN, POLD1, POLR1C, POLR2A, POLR2B, POLR2C,
POLR2D, POLR2E, POLR2F, POLR2G, POLR2H, POLR2I, POLR2J, POLR2K, POLR2L, POLR3D, POLR3E, PPARGC1A, PPFIA1, PPIG, PPM1D, PPP1CA, PPP2R1A, PPP6C, PPT1, PRCC, PRDX3, PRDX4, PREPL, PRKAR2A, PRKDC,
PRKRA, PROSER2, PRP4K, PRPF19, PRPF3, PRPF31, PRPF6, PRPF8, PRPH, PRRC2C, PSMC1, PSMC2, PSMC3, PSMC4, PSMC5, PSMC6, PSMD1, PSMD11, PSMD12, PSMD13, PSMD2, PSMD3, PSTPIP2, PTBP1, PTBP2,
PTBP3, PTCD3, PTEN, PTGES2, PTOV1, PTPN1, PUM1, PYCR2, QKI, RAB11A, RAB14, RAB2A, RAB4A, RAB5B, RAB5C, RAB6A, RAB7A, RAB8A, RACGAP1, RACK1, RAD18, RAD23B, RAD50, RAI14, RALY,
RANBP2, RANGAP1, RAVER1, RBBP4, RBBP5, RBBP7, RBM10, RBM14, RBM17, RBM25, RBM39, RBM4, RBM43, RBM45, RBM47, RBM7, RBMX, RBMXL2, RCOR1, RDH11, RDH13, RECQL5, RFC2, RFC3, RFC4,
RFC5, RFX1, RFX5, RIF1, RMDN3, RNF130, RNF17, RNF32-DT, RNPS1, ROCK2, RPAP2, RPF2, RPL13, RPL13AP3, RPL14, RPL17, RPL18A, RPL22, RPL23, RPL23A, RPL24, RPL29, RPL3, RPL31, RPL32,
RPL36, RPL36AL, RPL3L, RPL7, RPL7A, RPLP0, RPN1, RPS11, RPS13, RPS16, RPS18, RPS24, RPS25, RPS26, RPS27L, RPS3, RPS4X, RPS4Y1, RPS6, RPS6KA4, RPS6KB2, RPS7, RPS9, RRBP1, RRP12,
RSL1D1, RTCB, RTN4, RUVBL1, RUVBL2, RXRB, SACM1L, SART1, SCAF8, SCAMP3, SCCPDH, SCFD1, SCN1A, SCO2, SCRIB, SCYL2, SEC22B, SEC23A, SEC24C, SEC61A1, SEH1L, SENP3, SEPTIN9, SERBP1, SETX,
SF3A1, SF3A2, SF3A3, SF3B1, SF3B2, SF3B3, SFI1, SFPQ, SHC1, SHROOM3, SIN3A, SIPA1L2, SIRT7, SLC25A3, SLC25A5, SLC3A2, SLC7A5, SLC7A6, SMARCA5, SMARCAD1, SMARCB1, SMARCC1, SMARCC2, SMARCD1, SMARCE1,
SMC1A, SMC2, SMC3, SMC4, SMCHD1, SMN2, SMTN, SNAPC4, SND1, SNRNP200, SNRNP40, SNRNP70, SNRPA, SNRPA1, SNRPD1, SNRPD3, SNRPE, SNW1, SNX12, SNX2, SOX9, SPAG5, SPEN, SPRR1B, SPTAN1,
SPTBN1, SPTLC1, SPTLC2, SREBF1, SREK1, SRP54, SRP68, SRP72, SRPRB, SRRM1, SRSF1, SRSF2, SRSF3, SRSF4, SRSF5, SRSF7, SSR1, SSUH2, STAB1, STAG2, STAT3, STK24, STN1, STT3A, STT3B,
SUCLA2, SUGT1, SUMO1, SUPT16H, SUPT3H, SYMPK, SYNGAP1, TADA2A, TAF1, TAF10, TAF11, TAF13, TAF15, TAF2, TAF3, TAF4, TAF4B, TAF5, TAF5L, TAF6, TAF7, TAF8, TAF9, TANC2, TARDBP,
TBC1D15, TBCD, TBL1XR1, TBP, TCOF1, TCP1, TEX10, TFRC, TGFBR2, THAP1, THOC6, THRA, THRAP3, TIAL1, TIMM50, TLN1, TLN2, TM9SF4, TMED9, TMEM161A, TMLHE, TMOD3, TMPO, TMX1, TNFAIP2,
TNPO1, TOGARAM1, TOMM70, TOR1AIP1, TPR, TPX2, TRAFD1, TRAP1, TRIM21, TRIM24, TRIM28, TRIP13, TRIP4, TRMT112, TRMT1L, TRRAP, TRUB1, TSG101, TTI1, TTN, TUBA1B, TUBA1C, TUBA4A, TUBB, TUBB4B,
TUBG1, TUBGCP2, TUBGCP3, TUBGCP4, TUFM, TWF1, U2AF1, U2AF2, U2SURP, UBA5, UBB, UBC, UBE2M, UBE2N, UBE2S, UBE3C, UBL4A, UBN1, UBR5, UBTF, UCHL5, UMPS, UNC45A, UPF1, UPF2,
USO1, USP10, USP24, USP39, VAC14, VAT1, VCP, VDR, VIM, VPS33A, VPS33B, VPS36, VPS51, WDR18, WDR33, WDR62, WRNIP1, XPO1, XPO5, XRN2, YEATS4, YLPM1, YME1L1, YWHAB, YWHAE,
YWHAG, YWHAQ, YWHAZ, ZBTB7C, ZBTB9, ZC3H13, ZC3HC1, ZCCHC10, ZNF281, ZNF638

Link: http://www.ncbi.nlm.nih.gov/gene/9968
